Gene list: REST_K562_hg19_1
Species: Homo sapiens
Database: Harmonizome dataset ENCODE Transcription Factor Binding Site Profiles
Set type: transcription factor binding site profile
Association: gene-transcription factor binding site profile associations by binding of transcription factor near transcription start site of gene in cell line
Measurement: transcription factor DNA-binding by ChIP-seq

Genes (2375):
MATCAP1, CD2AP, MRPS16, RTN3, HPCAL4, NIF3L1, FKBPL, NSD2, GSX1, RECQL4, KRT33A, UCN, TNFRSF14, BCAS3, GRM4, SMCHD1, SNAP29, MAGOHB, ARPC1B, ANG, HNRNPK, LUZP6, HEXD, CCNC, RELL2,
MIR184, RAP1GAP, GRIA2, MAD2L1, LINC01011, PPIL2, WWP2, PHF14, RC3H2, SYT6, CYB5D1, TSPAN4, CDC27, WDR20, FGF18, THAP7-AS1, RPL15, HCRT, ANXA5, KIAA1328, PANX3, HADH, MICU2, SYT4, RRAGA,
MIR550A2, TROAP, ANAPC10, C4orf33, FOXN4, HBB, PAX5, NABP2, DDHD2, CAND1, FNBP1, BDNF-AS, KIAA0319L, CBFA2T3, USP39, LHFPL4, IFIH1, P2RX5-TAX1BP3, RBM4B, CNTN2, HMOX2, SLC33A1, ZSCAN4, ARPC5L, TBCCD1,
PPM1F, TRPC7, SLC39A6, MORC3, ATXN2L, H2AC15, FSAF1, SLC30A10, SNX5, NANP, POLR3G, RAI14, GRM2, GATA1, SLC43A2, PRTG, HCFC1, LSM14A, CNRIP1, CRMP1, RNFT1, MED20, MIR4646, LYSMD2, SND1-IT1,
PECR, GPR78, C22orf39, PRUNE2, ITGB1BP1, SEC63, FSD1L, MAP3K9, WDR81, ZDHHC6, SRPK1, DPP10, PLEC, RCSD1, ACVR1C, SPINT3, TASOR2, ZNF367, SCAND2P, TIMP1, MIR659, TPSG1, TRAPPC2, YOD1, ZNF23,
MAP2K5, SCAF4, YDJC, TBC1D22B, MOSMO, ANKFY1, C9orf163, MRPL14, PCNA, ADPRS, SSBP1, PIK3R3, LRRC30, CALM2, TARDBP, MCM3AP, FAH, ZFYVE19, LRIT2, PPP4R1, GLRA1, MAK16, APPBP2, CYB5R4, TMEM131L,
ZNF718, SUPT16H, AP4S1, ELOVL2, NMNAT1, FUBP1, PHYHIPL, CENPB, TMEM183A, MED15, EIF5, PDIA3, YIF1A, ABCC8, SMAP2, CACNG2, SDHAF1, SART3, POLR2L, POMGNT1, PLEKHF1, MIR933, METTL2B, GHSR, RNPC3,
GPN3, EPRS1, SLC4A1, PALS1, CLEC11A, TAF7, VPS26C, MAPRE3, CYREN, SNORD58B, YARS1, SAMTOR, RAB28, STK40, KRT17, XIRP1, DNA2, CTXN2, CPEB2, NBN, ABCE1, LRIF1, PHF19, RAB39A, ROPN1L,
MOV10, RAVER1, SCG3, ARMH1, MIR1207, FBXL16, MAPK7, CIAO1, BSN, H2AC6, HACL1, TMEM151B, MOB1A, SERBP1, SLC6A5, ZWILCH, PCDHA5, ZFAS1, SLC12A2, PCDHA12, KCNH6, DARS1, RIPOR3, DGCR6L, DGCR11,
MIR19B1, KIAA1191, SPATA2, KDM6A, ADNP, SLC25A11, VBP1, SEC61B, ACOT9, ITPR2, PSMG1, SLC35G2, ESS2, CD37, MTR, MLLT10P1, CDH24, AKT1S1, GPATCH3, NSL1, LOC285000, GALNT9, RIOK3, NMRAL1, CALB1,
NALF1, SCLT1, ZFC3H1, PRSS50, THADA, BPIFA4P, WWOX, ADSS2, ELMOD3, SPDL1, SNAPC3, ACD, RPL22, FBXL15, MTM1, DSE, NPDC1, NEK8, WDR74, SFI1, HDDC3, SDSL, CCDC28A, BBLN, ARL6IP1,
MUCL3, MIR4273, NT5C3A, USP14, PTPN18, RUNDC3A, PABPC4L, CRPPA, TUBGCP4, STRIP1, RDX, ALG3, C1RL-AS1, WDR25, PPP1R2, NOL8, EMILIN2, HSBP1, CLPTM1, EPCIP-AS1, ARHGEF6, KMT5B, RNF222, LOC440600, RIMKLA,
RBM45, ERLIN2, QSER1, MIDEAS, VTRNA1-2, RFC3, BSX, KIF24, ZNF595, CPLX3, WDR33, ZBTB48, DEF6, QRFP, CLEC10A, SEMA6C, LATS1, LETMD1, CKLF-CMTM1, ERH, VSIG10L, ANXA7, ZBTB26, ZBTB47, USP48,
GFI1B, TMEM127, NELFB, RTL8A, SNX16, AURKAIP1, SCAP, FTH1, THAP2, DCAKD, RHOF, FAM78A, PLPP6, PACS2, AHSA1, LRRC24, NEU1, SAP30, KLHL2, KCNC1, GCLC, MIR1257, HES1, ANKRD50, PSMB2,
BCLAF1, PRMT5, RPL10A, TCF12, LCA5L, ATP5MC1, ADCK2, NMNAT3, OSBPL6, MRPS7, TMEM145, HSPA13, TMEM169, OAS3, MIR124-3, GGA1, TMEM107, RALGDS, FBLL1, CPNE9, MDH2, CUL3, HSPB2-C11orf52, POLD4, ADAMTSL4,
LOC100129361, SPIRE2, RBM15, UFD1, NMS, MRTFB, DENND1A, LRP11, RAB34, COASY, DHFR2, CRIP2, TMEM63B, NAT9, CHMP1A, BICDL1, ABHD5, NUP35, RPL17-C18orf32, PRUNE1, VIPAS39, TNKS, ITPR3, RTEL1-TNFRSF6B, IQCH,
FBXO33, KIFC3, CELSR3, MBLAC2, COQ8A, SLC37A3, LHX1, RAPGEF6, BUB1B, BTK, NDUFA11, CCNG2, AXDND1, USP6NL, FAM76A, SRSF5, B4GALNT4, MOCOS, UBXN7, EREG, METTL8, MIR132, PRSS45P, RPL24, POU4F1,
DTX3L, ZNF767P, CTNNA2, MICOS10, TBX1, FASTKD5, TSPYL1, PRLHR, CNKSR1, ZDHHC5, EMD, FGD2, FADD, ZNFX1, BPGM, ZSWIM8, FDXR, CD55, SCAMP5, ACAA1, DYRK1A, CDKN1C, WRNIP1, ATF4, DNAJA3,
PPP3CA, HADHA, SIX6, SUV39H1, NMB, CELF3, PDE2A, UPF3B, VAPA, STYXL1, REV3L, OPTC, TNNI3, CCDC92, PLEKHF2, WDR6, RPRD1A, DNMT3A, HES2, FAM89A, BST2, TOR3A, MED23, AIRE, DDIT4,
ZNF566, FBXL19-AS1, TMEM50B, SLEAR, SRRM3, NEUROD1, RAB8B, BCDIN3D, TMEM53, NLRP6, CDK12, DHH, LEPROT, CYP27C1, THAP11, WARS2, BEND3, SMG5, CIAPIN1, DMXL1, DBR1, TIGD3, NALF2, ERMARD, ZNF397,
CSTF3, MUL1, TAB2, ZNF12, CENPBD1P, DNAJC17, MESP2, HERC4, CPZ, STMN2, TBKBP1, UBE2D1, AAMDC, SLC25A51, MIR622, PABPN1, FDPS, CMAS, HMBOX1, ZNF236, C2CD2, CLRN1-AS1, HLCS, EIF5A, LOC100129917,
TTC23, POLR2E, PHF5A, MAP7D1, RNF123, FGF12, OR1I1, MIB1, SVOP, LZTR1, FLJ33534, XKR7, DNAJC27-AS1, ZNF664, DNAJB11, SCAMP3, LRRC14, TRMO, KMT2E, SAP18, BLOC1S4, GOT1, ITSN1, SLC38A6, ZNF697,
FBXO42, GABARAPL2, MTMR1, DERL1, MAPRE2, PGAM5, UPF1, ZSCAN12, ZNF282, MTMR8, ZSWIM1, MIR18A, YY1, CYP4F35P, TNFAIP8, DNER, LHX3, SETD5, TMEM179, ANKHD1, SYT14, C1RL, PCDH8, SUPT5H, SMIM3,
MYT1, PAPSS1, ZBTB10, DDX25, SCN2A, INSRR, MIR126, IL9, RNF149, XPA, PEX5L, MEX3B, DCUN1D4, LEAP2, OSER1, TNIP2, GORASP2, DXO, CHMP4A, MIR101-2, DDX42, CEPT1, BSN-DT, PSMD2, MIR4707,
MRPS6, NKRF, GEMIN5, BKGD, MIR663A, MYO1A, ARMC5, AVPR2, CCDC97, TMEM168, CDK17, TTC14, MRPS14, ECSIT, ZNF485, HTATSF1, NFE2L2, ATP6V1B2, TUBE1, GOLIM4, NEAT1, STRN, USP3, IPO13, ATP1A1-AS1,
TRIM41, HIRA, SCD, SMDT1, LEPR, PTPRN2, MIR4687, KLF14, MIR4665, SLC4A1AP, TMEM198, NUDT19, STK26, NUDT18, GTF2A1, FASTK, TIMM44, AP5S1, FYCO1, DPYSL4, GEMIN8P4, PTTG1IP, USP53, CNOT4, NAT8B,
PABIR1, ZSCAN22, ATP6V0D1, OSTM1, MGAT2, YIPF3, CADPS, SMYD3, TRIM4, RMRP, PCDHGA4, CRKL, VAMP4, TTC9B, UBE2G2, WDR48, APOM, VSTM2A, SNORD36B, CIZ1, TSC1, NCDN, ZMYM3, CALCOCO2, DDX3X,
GPR6, MIR133B, POLE, RPS19, ABL1, NTMT1, KHDRBS1, NOL9, DENR, DMRTC2, SLC22A4, LOC100130880, PDRG1, MAN2C1, JAK1, POLR1C, ZDHHC8, SUPT7L, RPS2, PGRMC2, TUBB2A, SETD1B, DAPK3, MICU1, DCAF6,
EPAS1, SACM1L, ACHE, MRPL11, FRG1BP, SMG7, HMGN2, PFKFB2, SERPINA10, SNORD88B, SPRTN, BICD1, TNS2, GDAP1, BAK1, ZBTB41, ATP5PF, PLA2G12A, ACTA1, PADI4, FUNDC2, DNAAF8, PUS7L, CRYZL1, KCNK12,
TRAPPC8, ATP5MC2, RPH3A, SEPTIN5, ZNF559-ZNF177, SYT13, RBKS, CISD1, MTF1, HBA1, PPM1L, MIR1236, SEZ6, KBTBD6, PRR14, PNMA2, TAF5, ETNK1, ACIN1, HNRNPA3, SFT2D3, CRB2, MIR4461, EP400P1, GABRD,
GNG3, SCN1A, MIR3615, ALKBH6, RAB20, MIR1179, ATG4A, LIN28A, STRIP2, ABCD1, MYEF2, GTF3C4, FAM135A, ARF3, DCTN2, TAOK3, DBI, BCL2L13, STAT6, MRPL40, SLC35F4, CCT5, ECHS1, ABO, KLC1,
POU3F1, NNT, MIR4659A, ADISSP, FOXD2, TMEM183BP, TARBP2, ACSL6, NENF, LIMD2, POP7, APBB1, SBF2, TPTEP1, OLFM1, FLJ37035, CXXC1P1, ZNF398, CHURC1-FNTB, FBXL8, INTS2, FBXO8, TMEM140, SLU7, EFHC1,
EGF, MAGEF1, HELQ, BEGAIN, BBC3, GOLGA7B, SNRNP70, DONSON, TRIM37, SNORD42B, FBXO24, QKI, JKAMP, KIAA1549, ZNF317, NYAP2, MINDY1, PREP, L1CAM, ZNF385C, SNORD52, PACRG, DGCR2, SNX1, FZD4,
MOB1B, CEP15, TSLIG1, SF1, PPME1, CARTPT, PPP6C, TCAIM, AHCYL1, DCAF16, SNORD88A, CARMIL3, RNU12, DENND6B, TRIM25, GJA10, PUF60, REPIN1, CPLX1, WDR59, OLFM3, ETS2, MIR4659B, CENPS, RNF217-AS1,
RMI1, GLP1R, SNORD12C, H4C2, KLRG2, MARCHF6, MIR7-3, CRYBA2, PTPRR, EDEM1, MTHFD1L, ST6GALNAC4, ZNF280A, SMPDL3A, DRG1, RALBP1, CHCHD4, MX2, SLC34A3, SLC5A11, ATPSCKMT, IFT46, GSTA4, FLVCR1, MIR4738,
TFRC, SCGB1D2, ZNF346, CCNH, ANKRD34C, L3HYPDH, NOA1, KIN, ZNF74, RUNX1, SAR1A, FNTA, C2CD3, HBQ1, HSPA4, DMTF1, SSBP4, GGH, PBX3, CACYBP, TMEM217, NIT1, VEZF1, KRT10, FOXK2,
POLDIP3, COPS5, CIT, UBASH3A, DHX57, RASL11A, TPRN, MRE11, SNORD1C, TOR1A, MIR7-3HG, ZNF425, PARD6A, DYNLL2, ZC3H6, THOC6, JOSD2, PPIL3, PAXX, COL5A3, GCC2, PI4KA, MIR130B, CR1L, MGA,
CLVS1, AHCTF1, NEK6, UBE2L3, C6orf120, ZKSCAN2, SLC26A4, LZIC, CPSF3, TTC21A, SRRM4, GABRG2, C5orf24, RARRES2, FSTL5, SYNDIG1L, CDC42SE1, FTX, RPS28, GSC2, CSPP1, GDI2, DLG5, INKA2, CLTCL1,
USP9X, CREBZF, PARPBP, ZNF614, RNF43, SH3GL1, GPATCH1, FTO, GNG4, DFFA, ATP5F1C, MIR3678, SUCO, SRP19, TTC17, KLHDC10, FOXN2, RTN4R, BTG1, LOC100507194, NR6A1, LAMP1, NAA35, CDC5L, BPHL,
FAM13A, POGLUT3, CHPF, NHERF1, MT1IP, LINC00485, POLR2B, PRDX1, POU4F3, SLC6A19, MMS22L, GCM2, SH3BP2, SLC17A6, CELA2A, TMEM242, ACTR1B, HSPB2, ACVR1, IL10RB, ELP2, TKT, SNTG1, LOC100131655, SAMD8,
PCMT1, MMP24, TRIQK, ANXA2R, IFIT1B, ST8SIA3, RPL39L, HMGCS1, MYD88, HSPA1L, TSTD2, SRGN, CATSPERZ, CHD6, SNRPC, HILPDA, ROCK1P1, ASB6, CHD2, GAD2, ZNF252P-AS1, SETX, MYO19, NKTR, NMD3,
ZNF500, ADGRB3, OR1E2, NFKB2, SRA1, MED1, CHRNB2, LINC00410, HIGD2A, GOLM2, SNHG6, OGFOD3, VIP, PIBF1, MAPKAPK3, MIR17HG, ZNHIT3, KBTBD7, PKP2, RPL4, EGR4, PCLO, TPH2, CHST11, EIF4A3,
SLC11A2, KDM1A, TATDN3, OR51B5, TEX9, EIF2B5, MTCL3, TAF1D, HEBP2, CASD1, NTSR2, CISH, HCN3, IGFBP4, ARVCF, CYP2B6, NCBP2, GNB1L, GORASP1, TSEN54, PHF6, MIR19A, EDEM3, MCUR1, CHIC2,
LOC100288846, ABCC10, CYB561D1, YPEL1, ZNF862, MGME1, SUV39H2, CPLX2, KLHL20, PRH1-PRR4, LIN7C, FAM89B, VIM, RPL23A, CSAG1, PPM1D, FAM234B, USP32, CIMAP2, ZFP91, KCNH4, BANP, ZNF326, CUL9, C6orf62,
RAPGEFL1, MEAK7, CTDSPL2, GPR19, EP400, NTPCR, EPC2, P2RX7, GIN1, MYL12B, ZBED11, TMC8, PLEKHG4, RSRP1, TRAF3IP2-AS1, CAMKV, AP1S2, TAB3, CABP1, COA8, NSG2, HCFC1R1, AP1G1, CIPC, PEBP1,
SNORA3A, SST, SLC25A33, HPCA, CIP2A, PPCDC, CCDC107, PTTG1, WDR27, AIDA, ACTR5, ANAPC1, SEC14L5, CUL5, ANK1, SCHIP1, SNORD58A, PRRT2, ATF7, ABHD18, NPPB, RPS9, REXO4, GLRA3, DNAH1,
H2BC15, MIR3648-1, RYR1, TBCE, MRPS18C, DDX20, FTL, USF1, IKZF5, ZBTB1, FMC1, BSCL2, ACAD8, RAB37, PSMD5, DCAF11, SEZ6L, PIGF, AAGAB, KCNK3, BET1L, NFYC, GLTP, SMARCC1, CCDC47,
HNRNPH3, IPMK, ELOVL6, BYSL, NAE1, ARX, MIR1224, TEX30, PRMT8, HEXIM1, FOXL2, ATP5PB, DNAJC27, DUT, KIF5A, CDCA7, BRINP1, SLC27A4, RPGRIP1L, IP6K1, SLC7A14, ATP2A2, AGPAT5, MIR124-2, TMEM181,
GAREM2, DLEU1, GPRC5A, ALMS1, DUSP1, NCOA5, OGG1, RIC8A, RPS3A, PPP4R3B, DPYSL2, PRDX4, NAIF1, YES1, EPM2A, CCNJ, TRNT1, RPL32, LRCH4, TNR, TEDC2, CD46, LARS2, TRADD, WBP4,
FGFR1OP2, LTV1, ZNF280B, SVIP, TBC1D17, COPB2, RNASE4, IGF2BP3, MIR4638, CFAP77, TTC3, HPCAL1, SLX4IP, LOC399815, UPF3A, RAD23B, KMT2A, RNF44, SCG2, CDK19, KNL1, WASF2, NCKAP1, ASB13, SLC35F1,
SLC2A8, LOC338963, RIPPLY2, ALG2, SLC35B4, BRAF, TIPIN, IREB2, MTREX, NUDT2, SLC25A13, ZNF518B, ACTL6B, SNORD24, MARK2, SPAG9, TMEM11, NDUFB2, PAQR4, TERC, OGT, TOMM6, GALNT12, RNF11, PLAU,
RHPN1-AS1, PARP14, GPATCH2L, ZNF10, AFF4, SEL1L3, NAPEPLD, SUGT1, VGF, QTRT1, ZNF579, PCDH1, PDLIM7, SLC25A21, RBM26, PHACTR4, CENPP, CNOT11, ASXL1, RBM26-AS1, RAB3C, IRF9, NUP153, MED22, COPG2,
BRPF1, RSL24D1, ANKRD37, PDE6D, C14orf119, TAS1R1, AIF1L, PRMT2, EIF4EBP1, TRMT61A, DDI1, NCOA4, MAPK8IP2, VDR, NEFM, RBBP4, LOC644656, CNP, GCAT, ZNF252P, CRH, C2orf76, DISP2, SFTPA2, H1-3,
MPC2, DHX29, NRF1, ZBTB25, RELCH, GPRIN1, GPC6, KIF5B, TSEN2, SON, AGL, RPL36AL, LOC148709, MYSM1, BMS1, OR2T1, TTLL11, SARM1, ATP6V0A1, H2BC5, FAM229B, TAX1BP3, GANC, STMN3, SLC25A4,
RTL10, USPL1, CRIPT, TDRD7, ZNF414, ARAF, IDH3G, NPTN, KRT86, MFSD8, CHGA, FLJ13224, MRFAP1, HNRNPD, CRTC1, BTBD10, NPTXR, ANKRD13C-DT, C19orf73, DHX37, CTPS1, VTI1A, MCCC2, PTRH2, SSMEM1,
PYY2, SREK1, MMD, KAZALD1, ZC3HAV1, CCDC136, MFSD12, MIR92A1, GLRA2, NUDT3, ARRB1, RANBP1, EGR1, NRXN1, MYO7A, NDUFA7, DRAM2, CDH22, DISP3, PTPRT, PEX16, NUP37, GRIN1, PODXL2, LRCH1,
TBX18, SLC26A10P, SLC5A3, SKIC8, ZNF764, ITGAV, DGUOK, TAOK1, SS18, LMLN, RAD23A, ARID3B, YPEL3, LOC145783, AKAP11, PXDC1, SHF, AKAP1, SPATA33, GUCA1A, BTD, RPS15, SLC6A6, PDE4DIP, ACCS,
GP1BB, CLDND1, CNNM3, HPS4, PARP9, ZW10, GABPB2, BAG5, NCAPG2, SND1, TMEM196, NSDHL, FRG1, KATNA1, DDX39B, VGLL4, TRMU, SLC8A2, MIR550B2, SLC29A3, NHLH1, C21orf58, COQ6, OR2Z1, SEZ6L2,
MIR4256, PTPN1, C3orf80, BMF, MTRNR2L1, HFM1, PPP3R2, RETSAT, EXOSC10, SLITRK1, GPN2, ATP1A1, DBNDD2, MAD1L1, GM2A, APEX1, ZC3H12A, CHRNA2, CHAF1A, ALK, PCDHA11, DVL3, ZFP91-CNTF, NSUN3, AGA,
NUDT5, SMC1A, STRN3, ARHGEF40, HBM, SCGN, ZZZ3, XPR1, SKA3, NKIRAS1, NOP16, MRPS2, MIR212, WDR37, PENK, ARR3, PHF21B, SLC36A4, H4C5, CNTNAP5, LSM3, PLTP, CAP1, ZNF197, CIAO2A,
THEM6, CLUL1, LOC100507557, TMEM187, NRSN1, AVPI1, NOL11, UNC45A, DNAJC25, LOC646214, GIPC1, CDC26, H2BC4, TOGARAM1, EIF2B4, UBOX5, QSOX2, ACO2, ZCCHC14, KNTC1, SNORD2, EML2, GOLGA3, POMT1, CLRN1,
DCAF17, PPP1CC, NEUROD4, SOD2, DRD2, BATF2, UNC5B, NDC80, MIR4761, GUCY2EP, GRM5, FUNDC1, CARMIL1, ZFP64, PIAS1, CEACAM18, BEX1, SIRT7, UNC80, ARHGAP21, DBX1, SEPT5-GP1BB, PMF1-BGLAP, TMCO1, RNU11,
SLC38A12, SLC13A3, NOP14, TRIM67, RFC5, ZNF212, STX12, PDZD8, CASKIN2, LIN37, KREMEN2, PJA2, TMED2, NMNAT2, MTPN, GPS2, PSD, RPL27A, BDKRB2, CST6, EDRF1, PBLD, PTS, GALNT2, CA12,
RBPJ, CACNG3, CETN2, HADHB, EFCAB7, FAM216A, ZNF768, H2AC8, PKD2L2, LYRM7, ONECUT2, UNC13A, FAM117A, LOC100240734, CDC123, EIF2S1, LGR5, TMEM209, MIR3944, RNF20, ALKBH8, ZMPSTE24, NPRL3, GPIHBP1, SLC25A37,
CDC45, RARS2, FAM24B-CUZD1, LMBR1L, SPMIP8, PPP2R1B, PAXBP1, CEP44, LMO2, LCN2, MIR142, RIMS1, AMER3, PPP1R12A, ANKRD17, ERI1, E2F2, SNAP25, AHCYL2, DRD3, PTPMT1, SEPHS1, ZNF688, CMBL, UROD,
ATP1B2, KIFBP, IER5, UNC5A, AP3B2, PPFIA3, HSP90AA1, SYN1, HNRNPL, DDX1, PGK1, TTC32, GRIN2A, KPNA2, CIMIP5, BEX2, GNPAT, NIBAN1, WDR35, H1-4, VSTM4, ANAPC4, ETF1, AZI2, LINS1,
NPAS4, IGSF9, GPR158, OGDHL, SRRT, TBC1D30, ACER3, THAP9, MDH1B, DZIP3, SNHG3, CBLN1, UGDH, GABRA1, GRPEL1, BARHL1, ZNF143, KIAA0753, ZHX1, TRAPPC10, CAGE1, TGOLN2, RPP38, WDR44, ATP6V0B,
PURA, UBXN10, SH2D4B, ASPHD1, ZMYM4, PIGN, RARS1, NEFH, MICOS10-NBL1, TXNDC17, RNF19B, RSPH14, MIR3667HG, RPL7A, SNHG9, ABCB6, TRMT5, BABAM2, MIR139, VSTM2L, MARCHF4, HES3, CDK5R1, FMR1, HNRNPLL,
VMAC, NRXN2, RNF139, ZNF655, PRKN, UHRF2, LHFPL5, CBLB, ODR4, WRAP53, COX7B, PAQR8, PHLDA1, SDF2L1, COLGALT2, PRPF4, MIR17, MTMR14, AP2M1, FLVCR1-DT, TSSK2, RNF213, CDC42EP1, GGNBP2, CSDE1,
LPXN, MYL12A, GPR35, DNTTIP2, ATCAY, SUGP1, DDX31, STXBP5L, CAPN7, RTN4RL2, MAN1B1, POU4F2, BSDC1, ELAVL3, PFDN2, PRXL2B, SMNDC1, DGCR5, OTOP3, C14orf39, SMARCD2, MANEAL, SMC4, ERGIC2, C1orf74,
RIMS2, SLC13A4, CLP1, PLA2G4C, SEC13, PUS3, LOC100289511, LOC729609, VTRNA1-1, SGO2, LRRC28, MYC, PRG3, CENPS-CORT, XYLB, TMEM74B, LRSAM1, UNC13D, ZMYND8, SLC35B1, JARID2, RNF13, SH3BGR, VTRNA1-3, HSPH1,
SNORD18A, FASTKD1, AGPAT3, DPH2, LBX2, MT1DP, GNAO1-AS1, DNMT1, SMG7-AS1, IL17F, VWC2L, AMPD2, CHUK, MRPS33, PRPF40B, THAP1, OSBPL3, EIF4A2, CTSH, DGAT2L6, NRIP1, ZSCAN29, CHN2, DNAAF6, MCEE,
RSF1, CCNF, ZNF136, NUP62CL, CEP350, LARGE2, TXNDC2, CSPG5, SENP7, GTF3A, QRICH1, GMPPA, ABHD2, TMEM87A, CDK5RAP1, CDC42BPA, CDC42EP2, CYP26A1, YBEY, CA10, BBS5, CETN3, ZBTB7B, MST1, STX6,
GGA3, TMEM43, PDHA1, KLHL24, EMC6, CCT8, LGALS8-AS1, PDIA4, LOC284865, TMEM101, CEMIP, FSTL4, ADO, RIOK1, OXA1L, ZNF850, ATG2A, RCC1, C9orf43, DIAPH1, MIR1286, CITED2, IL40, BHLHE40, GLCE,
SLC66A1, TOR1AIP1, LYPD4, SHISAL1, DCAF7, FAM24B, TSPYL4, P2RX6P, MKKS, SLC39A3, SLC46A3, CCNG1, PLEKHH3, RPL26, FOXL2NB, FAM174C, COMT, DIS3, MAP3K1, DIRAS1, DOCK9, NUDC, GALT, CRYAB, ANP32B,
POM121L4P, MAP3K7, TXNL4B, ZSWIM5, ZNF746, NIM1K, LOC646471, B9D1, LPGAT1, SAMD14, HECTD3, VDAC3, DHX38, GART, VSX1, LTBP1, CRY2, ANKRD49, GGT7, RPS11, METTL16, AGO1, M6PR, TLNRD1, WASHC4,
RICTOR, EIF1AD, SEC22C, OSGEP, CPNE4, MIR4523, MAP3K12, ANKRD30BL, SYVN1, BZW1, OFD1, SPR, NUCLEOLIN, GPBP1, KCNH8, ANKRD13C, PIGH, ISCU, SLC25A1, MIR301B, AKR7A2, RNF207, REST, GUCY1A2, DIABLO,
MAP4K4, RASSF5, TP53, UBE4B, MLLT11, ERVK13-1, RIPK2, TBC1D5, ZNF664-RFLNA, OPRM1, NCAPG, PTGES3, MIR4803, EIF4E2, FANCG, EIF3H, STXBP4, EXOC8, TRIM9, CHRAC1, TUT1, TMOD2, CHKA, SHPRH, KIF18B,
ZYG11A, CBX3P2, PPA1, TCP1, CHGB, LOC100128164, HNRNPF, DUSP10, BCAP31, FANK1, PSMG4, MTHFD1, DRC9, SKIDA1, GABPA, RPS6, ITIH1, SNORD35B, OR10A4, LOC374443, XPC, MIR663B, GOT2, PLBD2, P4HA1,
RNF151, UBC, TP53I3, CHURC1, EHD1, VMP1, HERPUD2, CAB39L, PYCARD, RPP38-DT, GRWD1, COQ2, RAB41, TXNRD2, MBTPS1, RBM39, THYN1, PA2G4, MKRN3, TTBK2, TACO1, TRIM24, PTPN2, HBBP1, CATSPER2P1,
SLC22A5, TUT7, PTPN4, BRICD5, ZNF219, XKR4, SCAND1, BMP6, CDS2, CEP76, RIC3, MYEOV, TMEM18, TSPYL6, WDR4, MIR22HG, ASH2L, ANKRD13B, MRPL57, UNK, TPR, LUC7L2, GRM1, FASTKD2, NMT1,
SETDB2, DRC4, HRH3, PSMB7, UVSSA, NPPA, ARHGAP4, FAM161B, SMC5, UBALD1, COX11, SLC7A11, EWSAT1, MTCH2, MAP4K3, PIGP, SLC25A25, ELOVL7, PTP4A2, RAB11FIP1, IQSEC3, OTUD5, ANKRD62P1-PARP4P3, RESP18, VCL,
FERD3L, ACYP1, BBS7, SMARCA5, AFG3L1P, ZBTB2, CSK, HTR1A, TOR2A, EFCAB13, TIMM17A, SNORA7A, DYNLT2, PTGR2, KLHL21, METTL4, FCRLB, SNORA64, MIR1282, DNM1, SLC6A8, ARIH1, RNF167, SLC39A9, ZEB1,
ARL5B, CKLF, HEYL, LOC153684, TUBGCP5, ROBO3, COA6, NELFA, TAF4, FAM78B, AFG2B, KCNS2, P2RX5, TPGS2, NAA38, SLC15A4, MIR570, SPRY2, H4C8, RNF7, MIR20A, THAP7, TMEM79, H2BC8, SYT5,
PHF12, USP16, ZNF582, NPC1, ETV5, SERPINC1, RTN2, PPP1R42, ACADSB, WDR86, SLC25A38, SCRT2, RPL12, RPP25, ANKHD1-EIF4EBP3, KCNJ6, DNAJC3, MEF2D, VIL1, PTPN22, IL27, HAUS7, ADAT2, ATP6V1D, E4F1,
SNX17, KRT3, LRRC14B, LOC729506, MPHOSPH10, HNF1A, MIR4257, KCNC2, DENND2A, CHAT, HASPIN, MARCHF7, TCF3, STIM1, AUNIP, EIF3L, ATP6V0E2, PDE12, INTS9, RAB33B, IFT80, GABRB3, ITGB3BP, SSR4, ATF2,
MIR3687-1, NOL3, PAIP1, PMF1, UBR3, SNAPC2, SNORA78, WDR17, MAPK11, SCGB1C1, MAP2K2, SQLE, PRMT2IP, WDR77, RGL4, MRPS25, PCSK2, EPHA10, SACK1A, MTRF1L, SINHCAF, REPS1, LOC100507462, TUSC2, PSMD10,
CBLN4, SEC62, PPM1E, ZNF276, MIR4672, PRDM4, PEX3, ZNF512, MTFR1L, LOC653486, ZHX1-C8orf76, INTS13, ACSS2, SLC68A1, PTGES, CHFR, ACE, PDCD1LG2, MIR3936HG, CLPX, CELF6, LOC200726, GPR3, HDAC7, UNC50,
ABI1, ASB7, RPS7, EFNA3, ECE2, ARF4, KLHL22, NXPH1, GRID1, CDC20, TARS1, SEPTIN7, RSRC2, COA5, MKLN1, HAUS4, TLCD1, TMEM121B, FKBP5, RPL36, MAP1B, EZR, MRPL18, CPEB4, SEC11C,
RTEL1, LOC100288181, LOC100506368, COQ9, NFATC3, SLC38A2, PCNT, ZNF559, SFT2D2, INSM2, BRD10, PCDHA13, HMGN1, SEC16A, OR1E1, POLR3A, BANF1, ZNF79, NRBP1, MAU2, TCTN1, KLHL7, ORC3, C8orf82, KCNB1,
POLE3, KLHL28, ADAT1, SSR1, PCDHA2, ZNF621, NCBP1, AGBL3, BROX, RFX4, SRCAP, MGAT5B, SPG21, NAA40, PCSK9, ART4, NDUFAF6, S100PBP, ITPR1, LINC00273, HIC1, HEXIM2, APLN, ZNF274, UBE2H,
MAGEA12, ADCYAP1, EFCAB14, AKAIN1, SPAST, DYRK3, GDAP1L1, PCSK1, MIR1253, HBA2, LYPLA2, VPS9D1, USP47, DNAJC25-GNG10, LOC728752, YWHAZ, TIGD1, ERICH6, HCN1, EED, LAMB3, MAPK8IP1, GRIN3A, SRRD, COL6A4P1,
MYNN, RPL17, HDAC6, ZNF846, NDUFV2, TOP3B, PIGW, HS3ST2, STX3, CCNT1, FCSK, HDAC3, CBS, SLC1A4, SRSF10, MAPK1, SMIM11, ATAD3A, MAPK14, KLHL42, ZIC2, GRK4, MORN2, OSGIN1, METTL5,
TRIB2, MST1P2, PXMP2, EXOSC3, CYP4F29P, GPC5, BDNF, ZNF706, AMD1, KCNH2, C6orf89, PPOX, CLDN4, TMEM151A, WDR19, SLC43A1, CNGA3, WARS1, TRMT2A, LOC729911, IRAK4, TRIM7, KCNH7, ARL1, MARCHF11,
PPM1G, MEIG1, KRT71, RIBC1, ZEB1-AS1, RPS15A, RAB1B, MAP10, SCN3B, UBP1, ATF6B, STX7, NMBR, GRB2, CDKN2C, FAM24A, LNPEP, WDR73, STAT1, KCNN3, CAVIN1, IKBKG, ANKS3, SCFD2, ZBTB42
